Organism: Homo sapiens
Source: GenCC gene-disease validity submissions

Genes (41):
- CACNA1I (calcium voltage-gated channel subunit alpha1 I): supportive (autosomal dominant, Orphanet) PMID:33704440
- BRSK2 (BR serine/threonine kinase 2): supportive (autosomal dominant, Orphanet) PMID:30879638
- SCN2A (sodium voltage-gated channel alpha subunit 2): supportive (autosomal dominant, Orphanet) PMID:31904126 PMID:38651838
- ARF3 (ARF GTPase 3): supportive (autosomal dominant, Orphanet) PMID:34346499
- CSNK2B (casein kinase 2 beta): supportive (autosomal dominant, Orphanet) PMID:28585349
- CIC (capicua transcriptional repressor): supportive (autosomal dominant, Orphanet) PMID:28288114
- CUX1 (cut like homeobox 1): supportive (autosomal dominant, Orphanet) PMID:30014507
- KIRREL3 (kirre like nephrin family adhesion molecule 3): supportive (autosomal dominant, Orphanet) PMID:19012874
- ITSN1 (intersectin 1): supportive (autosomal dominant, Orphanet) PMID:34707297
- CACNG2 (calcium voltage-gated channel auxiliary subunit gamma 2): supportive (autosomal dominant, Orphanet) PMID:21376300
- CTNND2 (catenin delta 2): supportive (autosomal dominant, Orphanet) PMID:33718894
- RAB11A (RAB11A, member RAS oncogene family): supportive (autosomal dominant, Orphanet) PMID:29100083
- GRIN1 (glutamate ionotropic receptor NMDA type subunit 1): supportive (autosomal dominant, Orphanet) PMID:21376300
- DLL1 (delta like canonical Notch ligand 1): supportive (autosomal dominant, Orphanet) PMID:31353024
- SETD1B (SET domain containing 1B, histone lysine methyltransferase): supportive (autosomal dominant, Orphanet) PMID:32546566
- DYNC1H1 (dynein cytoplasmic 1 heavy chain 1): supportive (autosomal dominant, Orphanet) PMID:22368300
- TRPM3 (transient receptor potential cation channel subfamily M member 3): supportive (autosomal dominant, Orphanet) PMID:31278393
- NBEA (neurobeachin): supportive (autosomal dominant, Orphanet) PMID:30269351
- TCF4 (transcription factor 4): supportive (autosomal dominant, Orphanet) PMID:22670824
- ERBB4 (erb-b2 receptor tyrosine kinase 4): supportive (autosomal dominant, Orphanet) PMID:33603162
- DOCK8 (dedicator of cytokinesis 8): supportive (autosomal dominant, Orphanet) PMID:18060736
- SCN8A (sodium voltage-gated channel alpha subunit 8): supportive (autosomal dominant, Orphanet) PMID:16236810
- YWHAZ (tyrosine 3-monooxygenase/tryptophan 5-monooxygenase activation protein zeta): supportive (autosomal dominant, Orphanet) PMID:36001342
- HIVEP2 (HIVEP zinc finger 2): supportive (autosomal dominant, Orphanet) PMID:26153216 PMID:27003583
- EPB41L1 (erythrocyte membrane protein band 4.1 like 1): supportive (autosomal dominant, Orphanet) PMID:21376300
- SEMA6B (semaphorin 6B): supportive (autosomal dominant, Orphanet) PMID:35604360
- GRIA1 (glutamate ionotropic receptor AMPA type subunit 1): supportive (autosomal dominant, Orphanet) PMID:28628100
- GABBR1 (gamma-aminobutyric acid type B receptor subunit 1): supportive (autosomal dominant, Orphanet) PMID:36103875
- TAOK1 (TAO kinase 1): supportive (autosomal dominant, Orphanet) PMID:31230721
- DPYSL2 (dihydropyrimidinase like 2): supportive (autosomal dominant, Orphanet) PMID:35861646
- PRICKLE2 (prickle planar cell polarity protein 2): supportive (autosomal dominant, Orphanet) PMID:34092786
- SLC6A1 (solute carrier family 6 member 1): supportive (autosomal dominant, Orphanet) PMID:34006619
- ASH1L (ASH1 like histone lysine methyltransferase): supportive (autosomal dominant, Orphanet) PMID:23033978 PMID:28394464
- CAMK2A (calcium/calmodulin dependent protein kinase II alpha): supportive (autosomal dominant, Orphanet) PMID:29100089
- CLTC (clathrin heavy chain): supportive (autosomal dominant, Orphanet) PMID:29100083
- KCNQ2 (potassium voltage-gated channel subfamily Q member 2): supportive (autosomal dominant, Orphanet) PMID:33754465
- SET (SET nuclear proto-oncogene): supportive (autosomal dominant, Orphanet) PMID:29688601
- CAMK2B (calcium/calmodulin dependent protein kinase II beta): supportive (autosomal dominant, Orphanet) PMID:29100089
- MBD5 (methyl-CpG binding domain protein 5): supportive (autosomal dominant, Orphanet) PMID:23422940
- CDH15 (cadherin 15): supportive (autosomal dominant, Orphanet) PMID:19012874
- KCNQ5 (potassium voltage-gated channel subfamily Q member 5): supportive (autosomal dominant, Orphanet) PMID:28669405

Disease: autosomal dominant non-syndromic intellectual disability
Identifier: MONDO:0015802
